Therapeutic Target Database, successful target

Drugs by highest clinical status
Approved: Lapatinib (inhibitor)

Function: Threonine kinase that regulates protein synthesis by controlling the rate of peptide chain elongation. Upon activation by a variety of upstream kinases including AMPK or TRPM7, phosphorylates the elongation factor EEF2 at a single site, renders it unable to bind ribosomes and thus inactive. In turn, the rate of protein synthesis is reduced.
EC number: EC 2.7.11.20
Class: Kinase
Synonyms: eEF-2K; eEF-2 kinase; Calcium/calmodulin-dependent eukaryotic elongation factor 2 kinase
Gene: EEF2K
Target: Eukaryotic elongation factor 2 kinase (eEF-2K)
